# Castleman disease

Organism: Homo sapiens
Source: DISEASES (Jensen lab), knowledge channel; confidence from 1 to 5

A lymphoproliferative syndrome characterized by one or more enlarged lymph nodes containing cells with hyaline-vascular, plasmacytic, or mixed appearance microscopically.

Genes annotated directly (2):
- SAA1 (serum amyloid A1): confidence 3, AmyCo
- SAA2 (serum amyloid A2): confidence 3, AmyCo

Identifier: DOID:0111157
Synonyms: Angiofollicular Ganglionic Hyperplasia; angiofollicular lymph hyperplasia; Angiofollicular Lymph Node Hyperplasia; Angiofollicular Lymphoid Hyperplasia; Castleman's Disease; Castleman's Tumor
Parent terms: is a lymphoproliferative syndrome
